# immunodeficiency 63

Organism: Danio rerio
Source: Alliance of Genome Resources disease annotations
Evidence codes: IEA electronic annotation

A T cell and NK cell immunodeficiency characterized by increased numbers but impaired differentiation of NK cells, T cell abnormalities, recurrent infections, and abnormal immune pathway activation resulting in lymphoid proliferation, dermatitis, enteropathy, and hypergammaglobulinemia that has material basis in homozygous or compound heterozygous mutation in the IL2RB gene on chromosome 22q12.3.

Associated genes (1):
- il2rb (interleukin 2 receptor subunit beta): implicated via orthology, IEA based on IL2RB (Hsa)

Identifier: DOID:0111997
Synonyms: CD122 deficiency; IL2RB deficiency; IL2RB-RELATED CONDITION; IMD63; Immunodeficiency 63 with Lymphoproliferation and Autoimmunity; interleukin 2 receptor, beta, deficiency of
Parent terms: is a autosomal recessive disease; is a T cell and NK cell immunodeficiency
